GJB1 (Homo sapiens): relations recorded in MSigDB transcription factor motif sets

GJB1 has its expression controlled by AR; CEBPD; ELK1; GATA1; HNF1A; KAT2B; LEF1; MECOM; NRF1; PAX2; RFX1; SP1; TCF3; ZEB1; ZIC1; ZIC3.